# ubiquitin-like protein-specific protease activity (GO:0019783)

Organism: Drosophila melanogaster
Source: FlyEnrichr library GO Molecular Function 2018
Set type: genes annotated to a Gene Ontology molecular function

Genes (10):
- CG4968 (uncharacterized protein)
- Ufsp1 (UFM1 specific peptidase 1)
- CSN8 (COP9 signalosome subunit 8)
- caly (calypso)
- Den1 (Deneddylase 1)
- CSN4 (COP9 signalosome subunit 4)
- scny (scrawny)
- trbd (trabid)
- CSN5 (COP9 signalosome subunit 5)
- Ufsp2 (UFM1 specific peptidase 2)
